# CLNS1A

Organism: Homo sapiens
Source: miEAA, miRTarBase mature

microRNAs (10):
hsa-miR-1245b-5p, hsa-miR-1295b-3p, hsa-miR-16-5p, hsa-miR-24-1-5p, hsa-miR-24-2-5p, hsa-miR-3142, hsa-miR-4761-5p, hsa-miR-8064, hsa-miR-8065, hsa-miR-92a-3p
